PSD
Homo sapiens, Harmonizome dataset Pathway Commons Protein-Protein Interactions

pleckstrin and Sec7 domain containing. This gene encodes a Plekstrin homology and SEC7 domains-containing protein that functions as a guanine nucleotide exchange factor. The encoded protein regulates signal transduction by activating ADP-ribosylation factor 6. Alternative splicing results in multiple transcript variants. [provided by RefSeq, Aug 2012] (NCBI Entrez Gene Database, 5662)

Link: http://www.ncbi.nlm.nih.gov/gene/5662
Set type: interacting protein
Association: protein-protein associations from low-throughput or high-throughput protein-protein interaction data
Measurement: association by data aggregation

Genes (10):
- UBA52 (ubiquitin A-52 residue ribosomal protein fusion product 1)
- MAX (MYC associated transcriptional regulator X)
- ARF6 (ARF GTPase 6)
- HEXD (hexosaminidase D)
- GNB5 (G protein subunit beta 5)
- RAB40C (RAB40C, member RAS oncogene family)
- GNAQ (G protein subunit alpha q)
- GLRA2 (glycine receptor alpha 2)
- GMFG (glia maturation factor gamma)
- HUS1 (HUS1 checkpoint clamp component)
